microRNA set: CAMK1
Species: Homo sapiens
Database: miEAA, NPInter mature

microRNAs (36):
hsa-miR-543, hsa-miR-297, hsa-miR-423-3p, hsa-miR-3185, hsa-miR-135b-3p, hsa-miR-1236-3p, hsa-miR-873-5p, hsa-miR-1252-5p, hsa-miR-3163, hsa-miR-494-3p, hsa-miR-4261, hsa-miR-675-3p, hsa-miR-3154, hsa-miR-4287, hsa-miR-3173-3p, hsa-miR-3148, hsa-miR-381-3p, hsa-miR-579-3p, hsa-miR-125a-3p, hsa-miR-300, hsa-miR-3121-3p, hsa-miR-3149, hsa-miR-141-3p, hsa-miR-556-3p, hsa-miR-3126-3p,
hsa-miR-3202, hsa-miR-942-5p, hsa-miR-3143, hsa-miR-1193, hsa-miR-204-5p, hsa-miR-875-3p, hsa-miR-147a, hsa-miR-188-3p, hsa-miR-211-5p, hsa-miR-338-3p, hsa-miR-623
